Disease: autosomal dominant progressive external ophthalmoplegia with mitochondrial DNA deletions 5
Species: Homo sapiens
Database: Rat Genome Database disease ontology annotations
Description: A chronic progressive external ophthalmoplegia that has material basis in heterozygous mutation in the RRM2B gene on chromosome 8q22.3.
Identifier: DOID:0111518
Synonyms: autosomal dominant progressive external ophthalmoplegia 5; PEOA5
Parent terms: is a autosomal dominant disease; is a chronic progressive external ophthalmoplegia
Evidence codes: EXP inferred from experiment; IAGP association of genotype and phenotype

Genes annotated directly (1):
- RRM2B (ribonucleotide reductase regulatory TP53 inducible subunit M2B): EXP from CTD; IAGP from ClinVar; IAGP from OMIM; 8 more
